ACVR1C (Homo sapiens): relations recorded in MSigDB transcription factor motif sets

ACVR1C has its expression controlled by FOXF2; FOXJ2; ITGAL; POU2F1; TFAP4.